Guanylate cyclase soluble beta-1 (GUCY1B1)
Therapeutic Target Database, clinical trial target

Gene: GUCY1B1
Synonyms: Soluble guanylate cyclase small subunit; Guanylate cyclase soluble subunit beta-3; Guanylate cyclase soluble subunit beta-1; GUCY1B3; GUCSB3; GUC1B3; GCS-beta-3; GCS-beta-1
Class: Phosphorus-oxygen lyase
EC number: EC 4.6.1.2
Function: Mediates responses to nitric oxide (NO) by catalyzing the biosynthesis of the signaling molecule cGMP.

Drugs by highest clinical status
Phase 2: Vericigiuat (modulator); Cinaciguat (activator)
Discontinued in Phase 1: RIG-200 (modulator)
